Pathway: Congenital Lipoid Adrenal Hyperplasia (CLAH) or Lipoid CAH
Species: Mus musculus
Database: SMPDB, Enrichment Map gene sets
Identifier: SMP0000371
Note: members projected from human orthologs

Genes (11):
Akr1c6 Akr1d1 Cyp11a1 Cyp11b1 Cyp11b2 Cyp17a1 Cyp21a1 Hsd11b1 Hsd11b2 Hsd3b1 Hsd3b6
